Duane retraction syndrome 2
Mus musculus, Alliance of Genome Resources disease annotations

A Duane retraction syndrome that has material basis in heterozygous mutation in the CHN1 gene on chromosome 2q31.

Identifier: DOID:0061028
Synonyms: CHN1-RELATED CONDITION; Duane retraction syndrome type 2; Duane syndrome type 2; DURS2
Parent terms: is a autosomal dominant disease; is a Duane retraction syndrome
Evidence codes: IEA electronic annotation

Associated genes (1):
- Chn1 (chimerin 1): implicated via orthology, IEA based on CHN1 (Hsa)
